Organism: Mus musculus
Source: MSigDB 2026.2.Mm, GO molecular function

Members (5):
- Baz2a (bromodomain adjacent to zinc finger domain, 2A)
- Dpf2 (double PHD fingers 2)
- Msl3 (MSL complex subunit 3)
- Msl3l2 (MSL3 like 2)
- Taf1 (TATA-box binding protein associated factor 1)

Set: GOMF_HISTONE_H4K16AC_READER_ACTIVITY
histone H4K16ac reader activity
Exact source: GO:0140046
